# dorsal fin morphogenesis (GO:0035142)

Organism: Danio rerio
Source: FishEnrichr library GO Biological Process GeneRIF Predicted zscore
Set type: genes predicted for the term from their co-expression with genes already linked to it

Genes (100):
ackr3b adgra2 adgrg6 ajuba akap12b akt2 alcamb amotl2a and2 arf1 cad cdh5 cdon cemip2 cers2b col12a1a col12a1b col18a1a col1a1a col4a5 col4a6 crabp2a crabp2b creb3l2 ctnna1
cyp26a1 disp1 dld dlx3b dusp6 efnb2b ephb4a ephb4b erbb2 etv4 fbln1 fbn3 fgf3 fgfr1a foxa3 foxc1a fras1 frem1b frem2a fzd2 fzd7a gata5 gata6 gli2a gli2b
gpc4 grhl1 gsc gspt1l hes1 hmcn2 igf2bp1 inppl1a ism1 itga8 jupa klf6a krt8 lama1 lamb1a lft1 mmp11a mmp11b mttp net1 nog1 notch1b nucleolin pard6gb plod1a
plxnb2a.1 prdm1a prdm5 prpf8 rad21a rock2a ror2 sec31a sfrp1a slc16a1b smarca4a smo snai1a sulf1 tbxta tfap2a tfap2c vangl2 vap vclb wee1 wls wnt3a wnt5b ybx1
